Gene group: Gelsolin/villins
Species: Homo sapiens
Database: HGNC gene groups
Description: References: PMID:24155256, PMID:23749648, PMID:15526166.
Identifier: HGNC group 950

Members (8):
- SVIL (supervillin)
- CAPG (capping actin protein, gelsolin like)
- GSN (gelsolin)
- VILL (villin like)
- SCIN (scinderin)
- FLII (FLII actin remodeling protein)
- VIL1 (villin 1)
- AVIL (advillin)
